Organism: Canis lupus familiaris
Source: Gene Ontology annotations
Aspect: molecular function
Evidence codes: IEA electronic annotation

Genes annotated directly (1):
- HSD3B2: enables, IEA

GO term: 3-beta-hydroxy-Delta5-steroid dehydrogenase (NAD+) activity
Catalysis of the reaction: a 3-beta-hydroxy-Delta(5)-steroid + NAD+ = a 3-oxo-Delta(5)-steroid + NADH + H+. Also acts on on 3-beta-hydroxypregn-5-en-20-one to form progesterone.
Identifier: GO:0003854
Synonyms: 3-beta-hydroxy-D5-steroid dehydrogenase activity
Parent terms: is a steroid dehydrogenase activity, acting on the CH-OH group of donors, NAD or NADP as acceptor
